Organism: Homo sapiens
Source: miEAA, GO Annotations indirect mature

microRNAs (32):
hsa-miR-122-5p, hsa-miR-142-5p, hsa-miR-190a-3p, hsa-miR-196a-3p, hsa-miR-3135a, hsa-miR-3664-5p, hsa-miR-3688-3p, hsa-miR-3924, hsa-miR-410-3p, hsa-miR-4432, hsa-miR-451b, hsa-miR-4522, hsa-miR-4696, hsa-miR-4742-3p, hsa-miR-484, hsa-miR-5011-5p, hsa-miR-508-5p, hsa-miR-5093, hsa-miR-548ae-3p, hsa-miR-548ah-3p, hsa-miR-548aj-3p, hsa-miR-548am-3p, hsa-miR-548aq-3p, hsa-miR-548j-3p, hsa-miR-548x-3p,
hsa-miR-5590-3p, hsa-miR-6501-3p, hsa-miR-6507-3p, hsa-miR-6512-3p, hsa-miR-6720-5p, hsa-miR-6849-3p, hsa-miR-766-3p

microRNA set: transcriptional start site selection at RNA polymerase II promoter (GO:0001174)
